Organism: Homo sapiens
Source: Enrichr library Rare Diseases GeneRIF ARCHS4 Predictions
Set type: genes associated with a disease
Resource: https://www.ncbi.nlm.nih.gov/gene/about-generif

Genes (200):
ABCD1, ACSL1, ACTR2, ADAM8, ADGRE5, AMPD3, ANAPC2, ANXA11, AP5B1, APH1A, APOBR, AQP9, ARAP1, ARHGAP31, ARHGEF11, ARHGEF2, ARRB2, ATXN7L3, B4GALT5, BCL3, C5AR1, CAPNS1, CAPZB, CCR1, CD4,
CD68, CEBPB, CHMP4B, CHPF2, CHST11, CHST15, CLCN7, CLPTM1, CMTR1, CTDSP1, CTSA, CTSD, CTSS, CTSZ, CYTH1, DENND5A, DNAJC5, DNM2, EFHD2, EHBP1L1, EHD1, ELF4, ELL, EMILIN2, FBRS,
FCGRT, FLII, FMNL1, FOSL2, FURIN, GAA, GAK, GMIP, GNAI2, GNB2, GNS, GPR84, GRINA, GRK2, GRN, HCK, HELZ2, HLA-A, ICAM1, IER3, IFNGR2, IGF2R, IL10RA, IL13RA1, IL4R,
ISY1-RAB43, ITGAX, KHNYN, KLF13, LAMP1, LAPTM5, LASP1, LILRB2, LILRB3, LITAF, LRP10, LYN, MAN2B1, MAP2K3, MAP3K3, MAPKAPK2, MCL1, MGAT1, MINK1, MOB3C, MOGS, MSN, MVP, MYH9, MYO9B,
NADK, NCF2, NFKB1, NFKB2, NINJ1, NUCB1, OGFR, OGFRL1, OSCAR, PACSIN2, PFKFB3, PICALM, PIK3R5, PILRA, PIM3, PLAUR, PLEKHM2, PLEKHO2, PNPLA6, PPARD, PPP1R18, PPP1R9B, PPP6R1, PRKCD, PSAP,
PTPN1, PXN, RAB35, RAB5C, RAPGEF1, RELB, RIPK1, RNF19B, RPS6KA1, RXRA, SBNO2, SDF4, SEC61A1, SECTM1, SEPTIN9, SH3BP1, SH3BP5L, SIGLEC9, SIRPA, SLC15A3, SLC16A3, SLC43A2, SLC6A6, SPI1, SPSB1,
SQOR, SRC, SRXN1, STAT6, STK40, STX11, STXBP2, SUN2, SZRD1, TAOK2, TAP1, TBC1D2B, TCIRG1, TFE3, TGFB1, TGOLN2, THEMIS2, TICAM1, TLN1, TLR2, TLR4, TLR8, TMBIM1, TMEM127, TMEM63B,
TNFAIP2, TNFRSF14, TNFRSF1A, TNFRSF1B, TNIP1, TOM1, TPCN1, TPD52L2, TPP1, TRAPPC10, TRAPPC14, TRIM25, TYK2, TYMP, UNC93B1, UPF1, USF2, VASP, WDR1, WDR81, WDTC1, ZC3H12A, ZDHHC5, ZNF710, ZYX

Gene set: Cholera
